Panel: G2P Ear panel
Species: Homo sapiens
Database: Gene2Phenotype (EMBL-EBI)

Genes (77):
- ABHD12 (abhydrolase domain containing 12, lysophospholipase): ABHD12-related polyneuropathy, hearing loss, ataxia, retinitis pigmentosa, and cataract  (definitive, biallelic autosomal, loss of function) PMID:20797687
- ACTG1 (actin gamma 1): ACTG1-related Baraitser-Winter syndrome (definitive, monoallelic autosomal, gain of function) PMID:22366783
- ADGRV1 (adhesion G protein-coupled receptor V1): ADGRV1-related Usher syndrome (strong, biallelic autosomal, loss of function) PMID:19357117
- AFG2B (AAA ATPase AFG2B): AFG2B-related sensorineural hearing loss and intellectual disability (moderate, biallelic autosomal, loss of function) PMID:34626583
- ALMS1 (ALMS1 centrosome and basal body associated protein): ALMS1-related Alstrom syndrome (definitive, biallelic autosomal, loss of function) PMID:17594715
- ATP6V1B1 (ATPase H+ transporting V1 subunit B1): ATP6V1B1-related distal renal tubular acidosis with deafness (definitive, biallelic autosomal, loss of function) PMID:12566520
- BCS1L (BCS1 ubiquinol-cytochrome c reductase complex chaperone): BCS1L-related Bjornstad syndrome (limited, monoallelic autosomal, undetermined) PMID:28322498
- BSND (barttin CLCNK type accessory subunit beta): BSND-related Bartter syndrome, type 4a (definitive, biallelic autosomal, loss of function) PMID:12574213
- CACNA1D (calcium voltage-gated channel subunit alpha1 D): CACNA1D-related sinoatrial node dysfunction and deafness (strong, biallelic autosomal, loss of function) PMID:21131953
- CDC14A (cell division cycle 14A): CDC14A-related Autosomal-Recessive Severe to Profound Deafness (strong, biallelic autosomal, loss of function) PMID:27259055
- CDH23 (cadherin related 23): CDH23-related deafness (definitive, biallelic autosomal, undetermined) PMID:17850630
- CEP78 (centrosomal protein 78): CEP78-related cone-rod dystrophy and hearing loss (definitive, biallelic autosomal, loss of function) PMID:27814526
- CHD7 (chromodomain helicase DNA binding protein 7): CHD7-related CHARGE syndrome (definitive, monoallelic autosomal, loss of function) PMID:18978652
- CIB2 (calcium and integrin binding family member 2): CIB2-related nonsyndromic deafness  (strong, biallelic autosomal, undetermined) PMID:23023331
- CISD2 (CDGSH iron sulfur domain 2): CISD2-related Wolfram syndrome (definitive, biallelic autosomal, loss of function) PMID:17846994
- CLDN14 (claudin 14): CLDN14-related DEAFNESS AUTOSOMAL RECESSIVE TYPE 29 (definitive, biallelic autosomal, loss of function) PMID:15880785
- CLPP (caseinolytic mitochondrial matrix peptidase proteolytic subunit): CLPP-related Perrault syndrome (strong, biallelic autosomal, undetermined) PMID:23541340
- CLRN1 (clarin 1): CLRN1-related Usher syndrome (definitive, biallelic autosomal, loss of function) PMID:9719374
- COL11A2 (collagen type XI alpha 2 chain): COL11A2-related deafness  (definitive, monoallelic autosomal, undetermined) PMID:10581026; COL11A2-related otospondylomegaepiphyseal dysplasia (definitive, biallelic autosomal, dominant negative) PMID:16189708; COL11A2-related Stickler syndrome (definitive, monoallelic autosomal, dominant negative) PMID:15372529
- COL4A3 (collagen type IV alpha 3 chain): COL4A3-related Alport syndrome (definitive, biallelic autosomal, loss of function) PMID:7987396; COL4A3-related Alport syndrome (definitive, monoallelic autosomal, loss of function) PMID:11134255
- COL4A4 (collagen type IV alpha 4 chain): COL4A4-related Alport syndrome (definitive, biallelic autosomal, loss of function) PMID:9269635
- COL4A5 (collagen type IV alpha 5 chain): COL4A5-related Alport syndrome (definitive, monoallelic X heterozygous, loss of function) PMID:2349482
- COL9A1 (collagen type IX alpha 1 chain): COL9A1-related Stickler syndrome (definitive, biallelic autosomal, loss of function) PMID:16909383
- COL9A2 (collagen type IX alpha 2 chain): COL9A2-related Stickler syndrome (definitive, biallelic autosomal, loss of function) PMID:21671392
- COL9A3 (collagen type IX alpha 3 chain): COL9A3-related Stickler syndrome (limited, biallelic autosomal, loss of function) PMID:24273071
- DSPP (dentin sialophosphoprotein): DSPP-related deafness with dentinogenesis imperfecta (definitive, monoallelic autosomal, undetermined) PMID:11175790
- EDN3 (endothelin 3): EDN3-related Waardenburg syndrome type IV (definitive, monoallelic autosomal, loss of function) PMID:8630502; EDN3-related Waardenburg syndrome type IV (definitive, biallelic autosomal, loss of function) PMID:8630502
- EDNRB (endothelin receptor type B): EDNRB-related Waardenburg syndrome type IV (definitive, monoallelic autosomal, loss of function) PMID:8001158; EDNRB-related Waardenburg syndrome type IV (definitive, biallelic autosomal, loss of function) PMID:8001158
- ESPN (espin): ESPN-related DEAFNESS AUTOSOMAL RECESSIVE TYPE 36 WITH OR WITHOUT VESTIBULAR INVOLVEMENT (definitive, biallelic autosomal, loss of function) PMID:15930085
- ESRRB (estrogen related receptor beta): ESRRB-related DEAFNESS AUTOSOMAL RECESSIVE TYPE 35 (definitive, biallelic autosomal, loss of function) PMID:12529709
- EYA1 (EYA transcriptional coactivator and phosphatase 1): EYA1-related branchiootorenal syndrome (definitive, monoallelic autosomal, loss of function) PMID:10655545
- EYA4 (EYA transcriptional coactivator and phosphatase 4): EYA4-related DEAFNESS AUTOSOMAL DOMINANT TYPE 10 (definitive, monoallelic autosomal, loss of function) PMID:17568404
- FGF3 (fibroblast growth factor 3): FGF3-related deafness with labyrinthine aplasia, microtia and microdontia (definitive, biallelic autosomal, loss of function) PMID:18701883
- GATA3 (GATA binding protein 3): GATA3-related hypoparathyroidism, sensorineural deafness, and renal disease (definitive, monoallelic autosomal, loss of function) PMID:31885872
- GJB2 (gap junction protein beta 2): GJB2-related deafness  (definitive, biallelic autosomal, loss of function) PMID:10982182
- GPSM2 (G protein signaling modulator 2): GPSM2-related sensorineural hearing loss with corpus callosum hypoplasia, gray matter heterotopia and arachnoid cysts (definitive, biallelic autosomal, loss of function) PMID:20602914
- GRXCR1 (glutaredoxin and cysteine rich domain containing 1): GRXCR1-related DEAFNESS, AUTOSOMAL RECESSIVE 25 (definitive, biallelic autosomal, loss of function) PMID:20137778
- GSDME (gasdermin E): GSDME-related DEAFNESS AUTOSOMAL DOMINANT TYPE 5 (strong, monoallelic autosomal, loss of function) PMID:14676472
- HGF (hepatocyte growth factor): HGF-related DEAFNESS AUTOSOMAL RECESSIVE TYPE 39 (limited, biallelic autosomal, loss of function) PMID:19576567
- ILDR1 (immunoglobulin like domain containing receptor 1): ILDR1-related DEAFNESS, AUTOSOMAL RECESSIVE 42 (definitive, biallelic autosomal, loss of function) PMID:21255762
- KARS1 (lysyl-tRNA synthetase 1): KARS1-related deafness (limited, biallelic autosomal, undetermined) PMID:23768514
- KCNQ1 (potassium voltage-gated channel subfamily Q member 1): KCNQ1-related Jervell and Lange-Nielsen syndrome (definitive, biallelic autosomal, loss of function) PMID:31983240
- LARS2 (leucyl-tRNA synthetase 2, mitochondrial): LARS2-related Perrault syndrome (strong, biallelic autosomal, undetermined) PMID:23541342
- LHFPL5 (LHFPL tetraspan subfamily member 5): LHFPL5-related DEAFNESS AUTOSOMAL RECESSIVE TYPE 67 (strong, biallelic autosomal, loss of function) PMID:16459341
- LOXHD1 (lipoxygenase homology PLAT domains 1): LOXHD1-related DEAFNESS AUTOSOMAL RECESSIVE TYPE 77 (definitive, biallelic autosomal, loss of function)
- MARVELD2 (MARVEL domain containing 2): MARVELD2-related DEAFNESS AUTOSOMAL RECESSIVE TYPE 49 (strong, biallelic autosomal, loss of function) PMID:17186462
- MIR96 (microRNA 96): MIR96-related DEAFNESS, AUTOSOMAL DOMINANT 50 (moderate, monoallelic autosomal, undetermined)
- MITF (melanocyte inducing transcription factor): MITF-related Waardenburg syndrome (definitive, monoallelic autosomal, loss of function) PMID:9158138
- MSRB3 (methionine sulfoxide reductase B3): MSRB3-related DEAFNESS AUTOSOMAL RECESSIVE TYPE 74 (strong, biallelic autosomal, undetermined) PMID:21185009
- MYH9 (myosin heavy chain 9): MYH9-related macrothrombocytopenia and granulocyte inclusions with or without nephritis or sensorineural hearing loss (definitive, monoallelic autosomal, loss of function) PMID:25077172
- MYO15A (myosin XVA): MYO15A-related DEAFNESS AUTOSOMAL RECESSIVE TYPE 3 (definitive, biallelic autosomal, loss of function) PMID:9603736
- MYO6 (myosin VI): MYO6-related nonsyndromic genetic hearing loss (definitive, biallelic autosomal, undetermined) PMID:18348273; MYO6-related nonsyndromic genetic hearing loss (definitive, monoallelic autosomal, undetermined) PMID:18348273
- MYO7A (myosin VIIA): MYO7A-related deafness  (definitive, biallelic autosomal, loss of function) PMID:9171833
- NDP (norrin cystine knot growth factor NDP): NDP-related Norrie disease (definitive, monoallelic X hemizygous, loss of function) PMID:9382152
- OTOA (otoancorin): OTOA-related DEAFNESS AUTOSOMAL RECESSIVE TYPE 22 (limited, biallelic autosomal, loss of function) PMID:19888295
- OTOF (otoferlin): OTOF-related DEAFNESS AUTOSOMAL RECESSIVE TYPE 9 (definitive, biallelic autosomal, loss of function)
- OTOGL (otogelin like): OTOGL-related moderate sensorineural hearing loss (definitive, biallelic autosomal, loss of function) PMID:23122586
- PCDH15 (protocadherin related 15): PCDH15-related Usher syndrome (definitive, biallelic autosomal, loss of function)
- PEX1 (peroxisomal biogenesis factor 1): PEX1-related Heimler syndrome (strong, biallelic autosomal, undetermined) PMID:26387595
- PEX6 (peroxisomal biogenesis factor 6): PEX6-related Heimler syndrome 2 (moderate, biallelic autosomal, undetermined) PMID:29676688
- PJVK (pejvakin): PJVK-related DEAFNESS, AUTOSOMAL RECESSIVE 59 (definitive, biallelic autosomal, loss of function) PMID:17329413
- PLXNB2 (plexin B2): PLXNB2-related hearing loss, amelogenesis imperfecta and intellectual disability (moderate, biallelic autosomal, loss of function) PMID:38458752
- PTPRQ (protein tyrosine phosphatase receptor type Q): PTPRQ-related DEAFNESS, AUTOSOMAL RECESSIVE 84 (strong, biallelic autosomal, loss of function) PMID:20346435
- SERPINB6 (serpin family B member 6): SERPINB6-related DEAFNESS, AUTOSOMAL RECESSIVE 91 (definitive, biallelic autosomal, loss of function) PMID:20451170
- SLC52A2 (solute carrier family 52 member 2): SLC52A2-related Brown-Vialetto-Van Laere syndrome (definitive, biallelic autosomal, loss of function) PMID:22740598
- SLC52A3 (solute carrier family 52 member 3): SLC52A3-related Brown-Vialetto-Van Laere syndrome (definitive, biallelic autosomal, loss of function) PMID:21110228
- SLITRK6 (SLIT and NTRK like family member 6): SLITRK6-related deafness and myopia (definitive, biallelic autosomal, loss of function) PMID:23946138
- SNAI2 (snail family transcriptional repressor 2): SNAI2-related Waardenburg syndrome (strong, biallelic autosomal, loss of function) PMID:12444107
- TCOF1 (treacle ribosome biogenesis factor 1): TCOF1-related Treacher Collins syndrome (definitive, monoallelic autosomal, loss of function) PMID:11013442
- TECTA (tectorin alpha): TECTA-related DEAFNESS AUTOSOMAL DOMINANT TYPE 12 (definitive, monoallelic autosomal, undetermined) PMID:9590290; TECTA-related DEAFNESS, AUTOSOMAL RECESSIVE 21 (definitive, biallelic autosomal, loss of function) PMID:9949200
- TIMM8A (translocase of inner mitochondrial membrane 8A): TIMM8A-related Mohr-Tranebjaerg syndrome (strong, monoallelic X hemizygous, loss of function) PMID:31903733
- TPRN (taperin): TPRN-related DEAFNESS, AUTOSOMAL RECESSIVE 79 (definitive, biallelic autosomal, loss of function) PMID:20170899
- USH1C (USH1 protein network component harmonin): USH1C-related Usher syndrome (definitive, biallelic autosomal, loss of function)
- USH1G (USH1 protein network component sans): USH1G-related Usher syndrome (definitive, biallelic autosomal, loss of function)
- USH2A (usherin): USH2A-related Usher syndrome (definitive, biallelic autosomal, loss of function) PMID:25352746
- WFS1 (wolframin ER transmembrane glycoprotein): WFS1-related Wolfram-like syndrome (definitive, monoallelic autosomal, undetermined) PMID:23531866; WFS1-related Wolfram-like syndrome (definitive, biallelic autosomal, loss of function) PMID:9771706
- WHRN (whirlin): WHRN-related Usher syndrome (definitive, biallelic autosomal, loss of function) PMID:17171570
